GUAIFENESIN
Homo sapiens, Probes & Drugs

Targets (8):
- GRIN2B (glutamate ionotropic receptor NMDA type subunit 2B): antagonist
- AGTR1 (angiotensin II receptor type 1): biochemical pActivity 4.72
- GRIN2C (glutamate ionotropic receptor NMDA type subunit 2C): antagonist
- GRIN3B (glutamate ionotropic receptor NMDA type subunit 3B): antagonist
- GRIN3A (glutamate ionotropic receptor NMDA type subunit 3A): antagonist
- GRIN2D (glutamate ionotropic receptor NMDA type subunit 2D): antagonist
- GRIN2A (glutamate ionotropic receptor NMDA type subunit 2A): antagonist
- GRIN1 (glutamate ionotropic receptor NMDA type subunit 1): antagonist
